Set: PMC2783472__F2
Species: Homo sapiens
Database: Harmonizome dataset PFOCR Pathway Figure Associations 2023
Description: Impaired DNA Damage Response - an Achilles' Heel Sensitizing Cancer to Chemotherapy and Radiotherapy (Pathway Figure Optical Character Recognition, )
Study: PMC2783472
Link: https://pfocr.wikipathways.org/figures/PMC2783472__F2.html
Set type: pathway

Genes (10):
ATM, ATR, BAX, BRCA1, CDC25A, CDC25C, CDK1, CDK2, E2F1, PML
